Organism: Rattus norvegicus
Source: Reactome, Enrichment Map gene sets
Note: members projected from human orthologs

Genes (2):
Dscam, Dscaml1

Pathway: DSCAM interactions
Identifier: R-RNO-376172.1
